Organism: Homo sapiens
Source: MSigDB 2026.2.Hs, GO biological process

Members (77):
- STAB2 (stabilin 2)
- LYG2 (lysozyme g2)
- TGDS (TDP-glucose 4,6-dehydratase)
- SGSH (N-sulfoglucosamine sulfohydrolase)
- PGLYRP4 (peptidoglycan recognition protein 4)
- UGDH (UDP-glucose 6-dehydrogenase)
- PGLYRP1 (peptidoglycan recognition protein 1)
- HEXB (hexosaminidase subunit beta)
- HS3ST1 (heparan sulfate-glucosamine 3-sulfotransferase 1)
- ITIH3 (inter-alpha-trypsin inhibitor heavy chain 3)
- ITIH4 (inter-alpha-trypsin inhibitor heavy chain 4)
- B3GNT3 (UDP-GlcNAc:betaGal beta-1,3-N-acetylglucosaminyltransferase 3)
- B3GALT6 (beta-1,3-galactosyltransferase 6)
- B3GNT6 (UDP-GlcNAc:betaGal beta-1,3-N-acetylglucosaminyltransferase 6)
- HEXA (hexosaminidase subunit alpha)
- CHIA (chitinase acidic)
- CLTC (clathrin heavy chain)
- B3GAT1 (beta-1,3-glucuronyltransferase 1)
- CHI3L2 (chitinase 3 like 2)
- EXT2 (exostosin glycosyltransferase 2)
- EXT1 (exostosin glycosyltransferase 1)
- HAS3 (hyaluronan synthase 3)
- HYAL3 (hyaluronidase 3)
- OVGP1 (oviductal glycoprotein 1)
- ITIH5 (inter-alpha-trypsin inhibitor heavy chain 5)
- TNFAIP6 (TNF alpha induced protein 6)
- CLN6 (CLN6 transmembrane ER protein)
- PXYLP1 (2-phosphoxylose phosphatase 1)
- GCNT2 (glucosaminyl (N-acetyl) transferase 2 (I blood group))
- SPAM1 (sperm adhesion molecule 1)
- ITIH1 (inter-alpha-trypsin inhibitor heavy chain 1)
- HS3ST3A1 (heparan sulfate-glucosamine 3-sulfotransferase 3A1)
- IL1B (interleukin 1 beta)
- LYG1 (lysozyme g1)
- XYLT1 (xylosyltransferase 1)
- CEMIP (cell migration inducing hyaluronidase 1)
- B3GNT2 (UDP-GlcNAc:betaGal beta-1,3-N-acetylglucosaminyltransferase 2)
- GAL3ST3 (galactose-3-O-sulfotransferase 3)
- FGF2 (fibroblast growth factor 2)
- B3GNT4 (UDP-GlcNAc:betaGal beta-1,3-N-acetylglucosaminyltransferase 4)
- UXS1 (UDP-glucuronate decarboxylase 1)
- CD44 (CD44 molecule (IN blood group))
- IDS (iduronate 2-sulfatase)
- TGFB1 (transforming growth factor beta 1)
- B3GAT3 (beta-1,3-glucuronyltransferase 3)
- HYAL2 (hyaluronidase 2)
- HS3ST3B1 (heparan sulfate-glucosamine 3-sulfotransferase 3B1)
- HAS2 (hyaluronan synthase 2)
- HS3ST2 (heparan sulfate-glucosamine 3-sulfotransferase 2)
- GALNT5 (polypeptide N-acetylgalactosaminyltransferase 5)
- HAS1 (hyaluronan synthase 1)
- PGLYRP3 (peptidoglycan recognition protein 3)
- ITIH2 (inter-alpha-trypsin inhibitor heavy chain 2)
- CEMIP2 (cell migration inducing hyaluronidase 2)
- XYLT2 (xylosyltransferase 2)
- EGF (epidermal growth factor)
- B3GNT8 (UDP-GlcNAc:betaGal beta-1,3-N-acetylglucosaminyltransferase 8)
- SLC9A1 (solute carrier family 9 member A1)
- ABCC5 (ATP binding cassette subfamily C member 5)
- IDUA (alpha-L-iduronidase)
- HMMR (hyaluronan mediated motility receptor)
- NFKB1 (nuclear factor kappa B subunit 1)
- CHST9 (carbohydrate sulfotransferase 9)
- ITIH6 (inter-alpha-trypsin inhibitor heavy chain family member 6)
- B3GNT9 (UDP-GlcNAc:betaGal beta-1,3-N-acetylglucosaminyltransferase 9)
- GNS (glucosamine (N-acetyl)-6-sulfatase)
- LYVE1 (lymphatic vessel endothelial hyaluronan receptor 1)
- HYAL4 (hyaluronidase 4)
- CHI3L1 (chitinase 3 like 1)
- PGLYRP2 (peptidoglycan recognition protein 2)
- CTBS (chitobiase)
- B4GALT7 (beta-1,4-galactosyltransferase 7)
- HYAL1 (hyaluronidase 1)
- AP2A1 (adaptor related protein complex 2 subunit alpha 1)
- GUSB (glucuronidase beta)
- PDGFB (platelet derived growth factor subunit B)
- CHIT1 (chitinase 1)

Gene list: GOBP_AMINOGLYCAN_METABOLIC_PROCESS
aminoglycan metabolic process
Exact source: GO:0006022
